regulation of actin cytoskeleton organization
Nakaseomyces glabratus CBS 138, Gene Ontology annotations

Any process that modulates the frequency, rate or extent of the formation, arrangement of constituent parts, or disassembly of cytoskeletal structures comprising actin filaments and their associated proteins.

Identifier: GO:0032956
Synonyms: regulation of actin cytoskeleton organisation
Parent terms: is a regulation of actin filament-based process; is a regulation of cytoskeleton organization
Regulates: regulates actin cytoskeleton organization
Child terms with annotated genes: regulation of actin filament length (5); regulation of actomyosin structure organization (1); regulation of actin filament organization (6)
Aspect: biological process
Evidence codes: IEA electronic annotation

Genes annotated directly: acts upstream of or within, IEA (4):
CAGL0F06853g, CAGL0C05599g, CAGL0G03047g, RHO1

Further genes annotated to more specific terms (6):
- CAGL0D01474g
- CAGL0G04895g
- CAGL0K01133g
- CAGL0K02783g
- CAGL0K10318g
- CAGL0M12595g
